# peptide biosynthetic process (GO:0043043)

Organism: Danio rerio
Source: FishEnrichr library GO Biological Process 2018
Set type: genes annotated to a Gene Ontology biological process

Genes (38):
- eef1a1a (eukaryotic translation elongation factor 1 alpha 1a)
- eef1a1b (eukaryotic translation elongation factor 1 alpha 1b)
- eef1a1l1 (eukaryotic translation elongation factor 1 alpha 1, like 1)
- eef1a2 (eukaryotic translation elongation factor 1 alpha 2)
- gars1 (glycyl-tRNA synthetase 1)
- gspt1 (G1 to S phase transition 1)
- gspt1l (G1 to S phase transition 1, like)
- hbs1l (HBS1 like translational GTPase)
- mrpl1 (mitochondrial ribosomal protein L1)
- mrpl10 (mitochondrial ribosomal protein L10)
- mrpl24 (mitochondrial ribosomal protein L24)
- mrpl41 (mitochondrial ribosomal protein L41)
- mrpl51 (mitochondrial ribosomal protein L51)
- mrpl52 (mitochondrial ribosomal protein L52)
- mrpl55 (mitochondrial ribosomal protein L55)
- mrps11 (mitochondrial ribosomal protein S11)
- mrps7 (mitochondrial ribosomal protein S7)
- mrrf (mitochondrial ribosome recycling factor)
- nhp2 (NHP2 ribonucleoprotein homolog (yeast))
- nipbla (NIPBL cohesin loading factor a)
- nipblb (NIPBL cohesin loading factor b)
- pelo (pelota mRNA surveillance and ribosome rescue factor)
- rad21a (RAD21 cohesin complex component a)
- rpl10a (ribosomal protein L10a)
- rpl24 (ribosomal protein L24)
- rpl7a (ribosomal protein L7a)
- rps14 (ribosomal protein S14)
- rps23 (ribosomal protein S23)
- rps4x (ribosomal protein S4 X-linked)
- rps5 (ribosomal protein S5)
- rpsa (ribosomal protein SA)
- rsl1d1 (ribosomal L1 domain containing 1)
- rsl24d1 (ribosomal L24 domain containing 1)
- si:dkey-17e16
- si:dkey-37o8
- snu13a (SNU13 homolog, small nuclear ribonucleoprotein a (U4/U6.U5))
- snu13b (SNU13 homolog, small nuclear ribonucleoprotein b (U4/U6.U5))
- srbd1 (S1 RNA binding domain 1)
